Organism: Rattus norvegicus
Source: Rat Genome Database disease ontology annotations
Evidence codes: IDA direct assay; ISO sequence orthology; ISS sequence or structural similarity

Genes annotated directly (9):
- Mmp9 (matrix metallopeptidase 9): ISO PMID:22459050
- Ifng (interferon gamma): ISO from CTD PMID:16845661
- Robo3 (roundabout guidance receptor 3): ISO from ClinVar
- Tsc1 (TSC complex subunit 1): ISO from ClinVar PMID:00224510; ISO from ClinVar PMID:10090883; ISO PMID:16114042; 5 more | susceptibility, ISO PMID:9242607
- Tgfbr2 (transforming growth factor, beta receptor 2): ISO from ClinVar PMID:25741868
- Eif4ebp1 (eukaryotic translation initiation factor 4E binding protein 1): treatment, IDA PMID:12384518
- Flna (filamin A): ISO PMID:25277454
- Tsc2 (TSC complex subunit 2): ISO from ClinVar PMID:10069705; ISO from ClinVar PMID:10090883; ISO from CTD PMID:10732801; 6 more
- Bmp4 (bone morphogenetic protein 4): ISO PMID:22752548

Further genes annotated to more specific terms (2):
- Pi4ka (phosphatidylinositol 4-kinase alpha)
- Vhl (von Hippel-Lindau tumor suppressor)

Disease: tuberous sclerosis
A hamartoma syndrome that is characterized by the growth of numerous noncancerous tumors in many parts of the body.
Identifier: DOID:13515
Synonyms: adenoma sebaceum; Bourneville's Disease; Bourneville's Syndrome; Bourneville disease; Bourneville phacomatosis; Bourneville phakomatosis
Parent terms: is a autosomal dominant disease; is a hamartoma syndrome; is a Multiple Primary Neoplasms; is a Nervous System Heredodegenerative Disorders; is a Neurocutaneous Syndromes; is a Malformations of Cortical Development, Group I; is a Hereditary Neoplastic Syndromes
Child terms with annotated genes: tuberous sclerosis 1 (3); tuberous sclerosis 2 (3)
